Disease: common variable immunodeficiency 7
Species: Xenopus tropicalis
Database: Alliance of Genome Resources disease annotations
Description: A common variable immunodeficiency that has material basis in compound heterozygous mutation in the CD21 gene (CR2) on chromosome 1q32.
Identifier: DOID:0081150
Synonyms: CVID7
Parent terms: is a autosomal recessive disease; is a common variable immunodeficiency
Evidence codes: IEA electronic annotation

Associated genes (1):
- c4bpa.2 (complement component 4 binding protein alpha gen 2): implicated via orthology, IEA based on CR2 (Hsa)
